pronephric duct development
Danio rerio, Gene Ontology annotations

The process whose specific outcome is the progression of the pronephric duct over time, from its formation to the mature structure. The pronephric duct collects the filtrate from the pronephric tubules and opens to the exterior of the pronephric kidney.

Identifier: GO:0039022
Parent terms: is a nephric duct development; part of pronephros development
Child terms with annotated genes: pronephric duct morphogenesis (5)
Aspect: biological process
Evidence codes: IMP mutant phenotype

Genes annotated directly (4):
- atp6v0d1 (ATPase H+ transporting V0 subunit d1): acts upstream of or within, IMP PMID:21844891
- kirrel2 (kirre like nephrin family adhesion molecule 2): acts upstream of or within, IMP PMID:20233749
- mib1 (MIB E3 ubiquitin protein ligase 1): acts upstream of or within, IMP PMID:9007241
- yap1 (Yes1 associated transcriptional regulator): acts upstream of or within, IMP PMID:26157348

Further genes annotated to more specific terms (5):
- ift56 (intraflagellar transport 56)
- inpp5b (inositol polyphosphate-5-phosphatase B)
- irx3b (iroquois homeobox 3b)
- slc12a3 (solute carrier family 12 member 3)
- stx16 (syntaxin 16)
